Gene list: GOMF_CYSTEINE_TYPE_ENDOPEPTIDASE_INHIBITOR_ACTIVITY
Species: Mus musculus
Database: MSigDB 2026.2.Mm, GO molecular function
Description: cysteine-type endopeptidase inhibitor activity
Exact source: GO:0004869

Members (50):
Ahsg, Arrb1, Birc6, Capn2, Cast, Csn2, Cst11, Cst12, Cst13, Cst3, Cst5, Cst6, Cst7, Cst8, Cst9, Csta1, Csta2, Csta3, Cstb, Cstdc1, Cstdc2, Cstdc4, Cstdc5, Cstdc6, Cstl1,
Ctla2b, Fetub, Hrg, Kng1, Kng2, Ltf, Naip1, Naip2, Naip5, Naip6, Ngp, Nol3, Pttg1, Serpinb13, Serpinb3a, Serpinb3b, Serpinb3c, Serpinb3d, Snca, Spock1, Stfa1, Stfa2, Stfa2l1, Stfa3, Xiap
